Transcription factor: BRD7 (bromodomain containing 7)
Species: Homo sapiens
Database: TransmiR v3, literature

Activated microRNAs (1):
- hsa-mir-3148: C33A, ChIP, Luciferase reporter assay; PMID 32046432

Repressed microRNAs (1):
- hsa-mir-141: PMID 27010857
